transferrin transport
Gallus gallus, Gene Ontology annotations

The directed movement of transferrin into, out of or within a cell, or between cells, by means of some agent such as a transporter or pore.

Identifier: GO:0033572
Synonyms: melanotransferrin transport
Parent terms: is a iron ion transport; is a protein transport
Aspect: biological process
Evidence codes: IEA electronic annotation; ISS sequence or structural similarity

Genes annotated directly (4):
- CLTC (clathrin heavy chain): involved in, IEA
- LMTK2 (lemur tyrosine kinase 2): involved in, IEA
- B2M (beta-2-microglobulin): involved in, IEA
- TFRC (transferrin receptor): involved in, IEA; ISS
